response to redox state
Homo sapiens, miEAA, miRPathDB GO Biological process mature

microRNAs (2):
hsa-miR-34a-5p hsa-miR-6826-5p
